Organism: Candidozyma auris
Source: Gene Ontology annotations
Aspect: molecular function
Evidence codes: IEA electronic annotation

Genes annotated directly: enables, IEA (6):
B9J08_004014, B9J08_000257, B9J08_002746, B9J08_001674, CJI97_005441, CJI97_001737

GO term: snoRNA binding
Binding to a small nucleolar RNA.
Identifier: GO:0030515
Parent terms: is a RNA binding
